# cellular localization (GO:0051641)

Organism: Mus musculus
Source: miEAA, GO Annotations indirect mature

microRNAs (1):
- mmu-miR-124-3p
